Organism: Candida albicans SC5314
Source: Gene Ontology annotations
Aspect: cellular component
Evidence codes: IDA direct assay

Genes annotated directly (1):
- CWR1: located in, IDA PMID:39611854

GO term: eisosome membrane domain/MCC
A plasma membrane part that is composed of a furrow-like plasma membrane domain and associated integral transmembrane proteins.
Identifier: GO:0090512
Parent terms: is a plasma membrane raft; part of eisosome
